Compounds and their targets, DrugCentral
Organism: Crotalus adamanteus

edetic acid: cAMP-specific 3',5'-cyclic phosphodiesterase 4B (J3SE37; pIC50 4.13; enzyme)
